Brain - Hypothalamus Male 30-39
Homo sapiens, Enrichr library GTEx Tissues V8 2023

Set type: genes expressed above or below average in a tissue or tissue sample
Resource: https://gtexportal.org/home/

Up-regulated or higher (100):
- HMGCLL1 (3-hydroxy-3-methylglutaryl-CoA lyase like 1)
- PAK3 (p21 (RAC1) activated kinase 3)
- NTS (neurotensin)
- CALCR (calcitonin receptor)
- ELAVL2 (ELAV like RNA binding protein 2)
- GLRA1 (glycine receptor alpha 1)
- IRS4 (insulin receptor substrate 4)
- GBX2 (gastrulation brain homeobox 2)
- GNG2 (G protein subunit gamma 2)
- R3HDML (R3H domain containing like)
- VWC2L (von Willebrand factor C domain containing 2 like)
- DLX1 (distal-less homeobox 1)
- CHRNA6 (cholinergic receptor nicotinic alpha 6 subunit)
- GABRG3 (gamma-aminobutyric acid type A receptor subunit gamma3)
- CENPVL3 (centromere protein V like 3)
- TMEM196 (transmembrane protein 196)
- TMEM35A (transmembrane protein 35A)
- NMS (neuromedin S)
- SLC38A8 (solute carrier family 38 member 8)
- AVP (arginine vasopressin)
- CRH (corticotropin releasing hormone)
- INSM2 (INSM transcriptional repressor 2)
- TMEM114 (transmembrane protein 114)
- PMCH (pro-melanin concentrating hormone)
- PEG3 (paternally expressed 3)
- SST (somatostatin)
- RAB3C (RAB3C, member RAS oncogene family)
- INPP5F (inositol polyphosphate-5-phosphatase F)
- GPR179 (G protein-coupled receptor 179)
- ZCCHC12 (zinc finger CCHC-type containing 12)
- SMIM18 (small integral membrane protein 18)
- QRFPR (pyroglutamylated RFamide peptide receptor)
- BHLHA9 (basic helix-loop-helix family member a9)
- SNX10 (sorting nexin 10)
- ACHE (acetylcholinesterase (Yt blood group))
- TMEM17 (transmembrane protein 17)
- CRHBP (corticotropin releasing hormone binding protein)
- KIF21A (kinesin family member 21A)
- LHX5 (LIM homeobox 5)
- GRM7 (glutamate metabotropic receptor 7)
- SLC10A4 (solute carrier family 10 member 4)
- UNC5D (unc-5 netrin receptor D)
- SYNGR3 (synaptogyrin 3)
- TRPC5 (transient receptor potential cation channel subfamily C member 5)
- NDST4 (N-deacetylase and N-sulfotransferase 4)
- CENPVL2 (centromere protein V like 2)
- NTNG1 (netrin G1)
- SLC17A6 (solute carrier family 17 member 6)
- OXT (oxytocin/neurophysin I prepropeptide)
- TMEM255A (transmembrane protein 255A)
- HCRTR2 (hypocretin receptor 2)
- SMIM10L2B (small integral membrane protein 10 like 2B)
- ZDHHC22 (zDHHC palmitoyltransferase 22)
- MAGEL2 (MAGE family member L2)
- LRRC55 (leucine rich repeat containing 55)
- GABRQ (gamma-aminobutyric acid type A receptor subunit theta)
- SLC7A3 (solute carrier family 7 member 3)
- TACR3 (tachykinin receptor 3)
- SCOC (short coiled-coil protein)
- FOXB2 (forkhead box B2)
- STXBP6 (syntaxin binding protein 6)
- OPRK1 (opioid receptor kappa 1)
- DIRAS3 (DIRAS family GTPase 3)
- VAT1L (vesicle amine transport 1 like)
- SMIM17 (small integral membrane protein 17)
- VSTM5 (V-set and transmembrane domain containing 5)
- ADCYAP1 (adenylate cyclase activating polypeptide 1)
- GPR26 (G protein-coupled receptor 26)
- PEG10 (paternally expressed 10)
- CALB2 (calbindin 2)
- ANKRD34C (ankyrin repeat domain 34C)
- CBLN4 (cerebellin 4 precursor)
- ATP6V1A (ATPase H+ transporting V1 subunit A)
- PCSK1 (proprotein convertase subtilisin/kexin type 1)
- NAP1L5 (nucleosome assembly protein 1 like 5)
- KCNH5 (potassium voltage-gated channel subfamily H member 5)
- KCNC2 (potassium voltage-gated channel subfamily C member 2)
- CBLN2 (cerebellin 2 precursor)
- NPSR1 (neuropeptide S receptor 1)
- RAB3B (RAB3B, member RAS oncogene family)
- NXPH1 (neurexophilin 1)
- STMN2 (stathmin 2)
- SCG2 (secretogranin II)
- PCDH11Y (protocadherin 11 Y-linked)
- CNTNAP5 (contactin associated protein family member 5)
- HAP1 (huntingtin associated protein 1)
- GLRA2 (glycine receptor alpha 2)
- MC4R (melanocortin 4 receptor)
- CLEC19A (C-type lectin domain containing 19A)
- BSX (brain specific homeobox)
- SLC2A13 (solute carrier family 2 member 13)
- GABRA3 (gamma-aminobutyric acid type A receptor subunit alpha3)
- GAP43 (growth associated protein 43)
- SEZ6L (seizure related 6 homolog like)
- PGM2L1 (phosphoglucomutase 2 like 1)
- PNMA2 (PNMA family member 2)
- NGB (neuroglobin)
- NHLH2 (nescient helix-loop-helix 2)
- B4GAT1 (beta-1,4-glucuronyltransferase 1)
- ALK (ALK receptor tyrosine kinase)
